GO term: pyridoxine 4-dehydrogenase (NADP+) activity
Species: Schizosaccharomyces pombe
Database: Gene Ontology annotations
Description: Catalysis of the reaction: NADP+ + pyridoxine = H+ + NADPH + pyridoxal.
Identifier: GO:0050236
Synonyms: pyridoxine:NADP 4-dehydrogenase activity
Parent terms: is a alcohol dehydrogenase (NADP+) activity
Aspect: molecular function
Evidence codes: EXP inferred from experiment; IEA electronic annotation; IMP mutant phenotype; ISS sequence or structural similarity

Genes annotated directly (2):
- akr7 (pyridoxal reductase): enables, IEA; ISS
- plr1 (pyridoxal reductase Plr1): enables, IMP PMID:10438489; EXP PMID:10705982; IMP PMID:15047724; IEA
